Organism: Mus musculus
Source: MSigDB 2026.2.Mm, Mammalian Phenotype Ontology

Members (6):
Cltrn, Mtrr, Gnmt, Mtr, Tdo2, Mat1a

Set: MP_ABNORMAL_CIRCULATING_METHIONINE_LEVEL
anomaly in the amount per unit of blood of methionine, a sulfur-containing, essential amino acid found in peptide linkage in proteins
Exact source: MP:0030643
